Organism: Mus musculus
Source: MSigDB 2026.2.Mm, Mammalian Phenotype Ontology

Members (16):
- Abcb4 (ATP-binding cassette, sub-family B member 4)
- Ank (progressive ankylosis)
- Chsy1 (chondroitin sulfate synthase 1)
- Cldn18 (claudin 18)
- Clec11a (C-type lectin domain family 11, member a)
- Fig4 (FIG4 phosphoinositide 5-phosphatase)
- Mecom (MDS1 and EVI1 complex locus)
- Mir185 (microRNA 185)
- Notch2 (notch 2)
- Notch3 (notch 3)
- P3h4 (prolyl 3-hydroxylase family member 4 (non-enzymatic))
- Suco (SUN domain containing ossification factor)
- Tmem119 (transmembrane protein 119)
- Vcp (valosin containing protein)
- Wwox (WW domain-containing oxidoreductase)
- Zbtb40 (zinc finger and BTB domain containing 40)

Gene set: MP_DECREASED_TRABECULAR_BONE_CONNECTIVITY_DENSITY
reduction in the extent of attachments between trabeculae; it may be expressed in ratios of nodes to free ends, trabecular bone pattern factor, and related measures
Exact source: MP:0010933
